GO term: palmitoyl-CoA 9-desaturase activity
Species: Canis lupus familiaris
Database: Gene Ontology annotations
Description: Catalysis of the reaction: hexadecanoyl-CoA + 2 Fe(II)-[cytochrome b5] + O2 + 2 H(+) = (9Z)-hexadecenoyl-CoA + 2 Fe(III)-[cytochrome b5] + 2 H2O.
Identifier: GO:0032896
Synonyms: palmitoyl-CoA delta9-desaturase activity
Parent terms: is a acyl-CoA desaturase activity
Aspect: molecular function
Evidence codes: IEA electronic annotation

Genes annotated directly (1):
- SCD (stearoyl-CoA desaturase): enables, IEA
